Curated Gene Ontology annotations of one organism
Evidence codes: IDA direct assay

anthocyanin-containing compound biosynthetic process (biological process, GO:0009718)
- AA7GT (Cyanidin 3-O-glucoside 7-O-glucosyltransferase (acyl-glucose)): involved in, IDA PMID:20971893

plant-type vacuole (cellular component, GO:0000325)
- AA7GT: located in, IDA PMID:20971893

hexosyltransferase activity (molecular function, GO:0016758)
- AA7GT: enables, IDA PMID:20971893

Organism: Delphinium grandiflorum
